Set: cellular response to ketone
Species: Homo sapiens
Database: Harmonizome dataset GO Biological Process Annotations 2025
Description: Any process that results in a change in state or activity of a cell (in terms of movement, secretion, enzyme production, gene expression, etc.) as a result of a ketone stimulus. (Gene Ontology, GO_1901655)
Link: http://amigo.geneontology.org/amigo/term/GO:1901655
Set type: biological process
Association: gene-biological process associations from curated gene annotations
Measurement: association by literature curation

Genes (46):
NR3C1, SCNN1B, DEFB104A, SFRP1, CREB1, GNB1, MSN, PCK2, PTGER4, ADAM15, PTGFR, ADCY5, ADCY1, PTGER2, KLF9, SRC, ACOD1, SCNN1A, GOLPH3, TRERF1, TNFSF4, AREG, CFTR, GNAI1, NCOA4,
AKR1C3, CXXC1, MINDY4, ADCY2, LARP1, SLC5A5, POSTN, AKT1, AHR, GNG2, SPHK2, SCNN1D, ADCY6, PCK1, AKR1C2, SCNN1G, ROCK2, MAP4K1, GAS6, ADCY8, GNAS
